Organism: Homo sapiens
Source: Harmonizome dataset GO Biological Process Annotations 2023
Set type: biological process
Association: gene-biological process associations from curated gene annotations
Measurement: association by literature curation

Genes (42):
ADAR, ADARB1, ATG12, ATG5, AXL, CCL5, CD209, CD28, CLEC4G, CNOT7, DDB1, DDX3X, DHX9, FKBP6, GBP7, HACD3, IFIT1, KPNA2, KPNA6, LARP1, MDFIC, NR5A2, PABPC1, PDE12, PKN2,
PPARA, PPIA, PPID, PPIE, PPIH, RAB7A, RAD23A, RSF1, SRPK1, SRPK2, STAU1, TARBP2, TBC1D20, TMEM250, TMEM39A, TYRO3, VAPB

Gene list: positive regulation of viral process
Any process that activates or increases the frequency, rate or extent of a multi-organism process in which a virus is a participant. (Gene Ontology, GO_0048524)
Link: http://amigo.geneontology.org/amigo/term/GO_0048524
